# CCL19

Organism: Homo sapiens
Source: miEAA, miRTarBase mature

microRNAs (3):
- hsa-miR-148b-3p
- hsa-miR-335-5p
- hsa-miR-9-5p
